retina (part 2 of 5)
Danio rerio, Alliance of Genome Resources curated wild-type expression

Multi-tissue structure that contains the retinal neural layer and the retinal pigmented epithelium, and develops from the optic cup.

Identifier: ZFA:0000152
Synonyms: retinas
Parent terms: is a anatomical entity; is a multi-tissue structure; part of posterior segment eye
Child terms with annotated genes: retinal neural layer (1058); retinal pigmented epithelium (107); ciliary marginal zone (185)
Aspect: zebrafish anatomy
Further genes annotated only to more specific terms: 521

Genes expressed here, continued:
- dhrs3b: (Hatching:Long-pec, RNA in situ); (Pharyngula:High-pec, RNA in situ)
- dio2 (iodothyronine deiodinase 2): (Pharyngula:Prim-15, RNA in situ); (Hatching:Long-pec, RNA in situ); 5 more
- dio3b: (Larval:Day 4, RT-PCR) PMID:39596289; (Larval:Day 5, RNA in situ) PMID:25004091; 2 more
- diras1a: (Larval:Day 5, RNA in situ); (Pharyngula:High-pec, RNA in situ); 1 more
- dkk1b: (Adult, RNA in situ) PMID:23000964
- dla (deltaA): (Adult, RT-PCR) PMID:22340497; (Hatching:Long-pec, RNA in situ); 5 more
- dlb (deltaB): (Hatching:Long-pec, RNA in situ); (Adult, RT-PCR) PMID:22340497; 1 more
- dlc: (Pharyngula:Prim-15, RNA in situ); (Pharyngula:Prim-15, RNA in situ) PMID:18506771; 6 more
- dld: (Adult, RT-PCR) PMID:22340497; (Hatching:Long-pec, RNA in situ) PMID:26580854
- dldh: (Pharyngula:Prim-25, RNA in situ); (Pharyngula:Prim-15, RNA in situ)
- dlg1a (discs large MAGUK scaffold protein 1a): (Larval:Protruding-mouth, RNA in situ) PMID:15660367; (Pharyngula:High-pec, RNA in situ); 4 more
- dlg1b: (Larval:Protruding-mouth, RNA in situ) PMID:15660367
- dlg2: (Larval:Day 4, immunohistochemistry) PMID:15660367; (Hatching:Pec-fin, immunohistochemistry) PMID:15660367; 1 more
- dlg4b: (Larval:Protruding-mouth, RNA in situ) PMID:15660367; (Hatching:Pec-fin, RNA in situ) PMID:15660367; 2 more
- dlgap5: (Hatching:Long-pec, RNA in situ); (Pharyngula:High-pec, RNA in situ)
- dll4: (Adult, RT-PCR) PMID:36469778
- dlst: (Pharyngula:Prim-25, RNA in situ); (Pharyngula:Prim-15, RNA in situ); 2 more
- dmbx1a: (Larval:Protruding-mouth, RNA in situ) PMID:21688347; (Hatching:Long-pec, RNA in situ) PMID:25872183
- dmtn: (Larval:Protruding-mouth, RNA in situ)
- dmxl2: (Hatching:Long-pec, RNA in situ); (Pharyngula:High-pec, RNA in situ)
- dnaaf5: (Larval:Protruding-mouth, RNA in situ) PMID:42029186
- dnaaf9: (Larval:Protruding-mouth, RNA in situ) PMID:42029186
- dnajc2: (Pharyngula:Prim-15, RNA in situ); (Pharyngula:Prim-25, RNA in situ); 2 more
- dnajc5aa: (Pharyngula:High-pec, RNA in situ); (Hatching:Long-pec, RNA in situ)
- dnajc9: (Hatching:Long-pec, RNA in situ); (Pharyngula:High-pec, RNA in situ)
- dnase2b: (Adult, RT-PCR) PMID:25127661
- dnmt1: (Pharyngula:Prim-15, RNA in situ); (Hatching:Long-pec, RNA in situ); 3 more
- dnmt3aa: (Larval:Protruding-mouth, RNA in situ) PMID:24509247; (Hatching:Long-pec, RNA in situ) PMID:24509247; 1 more
- dnmt3ab: (Larval:Day 4, RNA in situ) PMID:24509247; (Larval:Protruding-mouth, RNA in situ) PMID:24509247; 1 more
- dnmt3ba: (Pharyngula:Prim-25, RNA in situ) PMID:24123478
- dnmt3bb.1: (Pharyngula:High-pec, RNA in situ); (Adult, RT-PCR) PMID:22262907; 5 more
- dnmt3bb.2: (Adult, RT-PCR) PMID:22262907
- dnttip2: (Pharyngula:High-pec, RNA in situ); (Pharyngula:Prim-15, RNA in situ); 2 more
- dock7: (Pharyngula:Prim-15, RNA in situ); (Pharyngula:High-pec, RNA in situ); 2 more
- dpysl2b: (Hatching:Long-pec, RNA in situ) PMID:30034463
- dpysl3: (Hatching:Long-pec, RNA in situ) PMID:30034463
- dpysl5a: (Pharyngula:High-pec, RNA in situ); (Hatching:Long-pec, RNA in situ)
- drd4a: (Hatching:Long-pec, RNA in situ) PMID:16764679
- dre-mir-182: (Adult, RNA in situ) PMID:41828649; (Adult, RT-PCR) PMID:31311951
- dre-mir-183: (Adult, RT-PCR) PMID:31311951; (Adult, RNA in situ) PMID:41828649
- dre-mir-96: (Adult, RNA in situ) PMID:41828649; (Adult, RT-PCR) PMID:31311951
- dscamb: (Adult, RT-PCR) PMID:29422031
- dscc1: (Pharyngula:High-pec, RNA in situ); (Hatching:Long-pec, RNA in situ)
- dtl: (Pharyngula:Prim-25, RNA in situ); (Hatching:Long-pec, RNA in situ); 2 more
- dtnbp1a: (Hatching:Long-pec, RNA in situ) PMID:21756345; (Hatching:Long-pec, RNA in situ); 1 more
- dusp1: (Pharyngula:High-pec, RNA in situ); (Hatching:Long-pec, RNA in situ)
- dusp2: (Pharyngula:High-pec, RNA in situ); (Larval:Day 5, RNA in situ); 1 more
- dusp26: (Hatching:Long-pec, RNA in situ) PMID:28701747
- dut: (Hatching:Long-pec, RNA in situ); (Pharyngula:Prim-25, RNA in situ); 2 more
- dync2h1: (Larval:Protruding-mouth, RNA in situ) PMID:19474410
- dync2i2: (Larval:Protruding-mouth, RNA in situ) PMID:19474410
- dync2li1: (Pharyngula:High-pec, RNA in situ); (Pharyngula:Prim-15, RNA in situ); 3 more
- dyrk1aa: (Larval:Protruding-mouth, RNA in situ) PMID:31043432; (Hatching:Long-pec, RNA in situ) PMID:31043432
- dyrk1ab: (Larval:Protruding-mouth, RNA in situ) PMID:31043432; (Hatching:Long-pec, RNA in situ) PMID:31043432
- e2f8: (Hatching:Long-pec, RNA in situ); (Pharyngula:High-pec, RNA in situ)
- ebf1a: (Hatching:Long-pec, RNA in situ); (Pharyngula:High-pec, RNA in situ)
- edem1: (Adult, RT-PCR) PMID:34445569
- eed: (Larval:Protruding-mouth, RNA in situ) PMID:34831364; (Hatching:Long-pec, RNA in situ) PMID:34831364; 1 more
- eef1a1l1: (Larval:Day 5, RNA in situ); (Larval:Protruding-mouth, RNA in situ)
- eef2b: (Pharyngula:Prim-15, RNA in situ) PMID:16525935; (Pharyngula:Prim-15, RNA in situ) PMID:18300156
- efna1b: (Hatching:Long-pec, RNA in situ); (Larval:Day 5, RNA in situ); 1 more
- efna3b: (Pharyngula:Prim-25, RNA in situ); (Hatching:Long-pec, RNA in situ); 2 more
- efna5a: (Hatching:Long-pec, RNA in situ); (Hatching:Long-pec, RNA in situ) PMID:16261616; 4 more
- efnb2a: (Hatching:Long-pec, RNA in situ); (Hatching:Long-pec, RNA in situ) PMID:14724229; 7 more
- efnb3b: (Pharyngula:Prim-15, RNA in situ) PMID:15716407
- egr1: (Hatching:Long-pec, RNA in situ) PMID:23405257; (Pharyngula:Prim-25, RNA in situ) PMID:23405257; 1 more
- ehd1a: (Larval:Day 4, immunohistochemistry) PMID:25686250
- ehd1b: (Pharyngula:High-pec, RNA in situ); (Hatching:Long-pec, RNA in situ)
- ehd3: (Larval:Day 4, immunohistochemistry) PMID:25686250
- eif2b5: (Pharyngula:High-pec, RNA in situ); (Pharyngula:Prim-15, RNA in situ); 2 more
- eif2s1b: (Hatching:Long-pec, RNA in situ); (Pharyngula:High-pec, RNA in situ); 2 more
- eif3i: (Hatching:Long-pec, RNA in situ) PMID:25147179
- eif4eb: (Hatching:Long-pec, RNA in situ); (Pharyngula:High-pec, RNA in situ)
- elavl3: (Larval:Day 4, immunohistochemistry) PMID:16784739; (Hatching:Long-pec, RNA in situ) PMID:28359144; 2 more
- elmo1: (Hatching:Long-pec, RNA in situ); (Pharyngula:High-pec, RNA in situ); 2 more
- elmo3: (Pharyngula:Prim-15, RNA in situ); (Pharyngula:High-pec, RNA in situ); 2 more
- elob: (Hatching:Long-pec, RNA in situ); (Pharyngula:High-pec, RNA in situ)
- elovl2: (Larval:Days 7-13, RNA in situ) PMID:33276584; (Adult, RNA in situ) PMID:33276584
- elovl4a: (Pharyngula:High-pec, RNA in situ); (Hatching:Long-pec, RNA in situ)
- elovl4b: (Hatching:Long-pec, RNA in situ); (Hatching:Long-pec, RNA in situ) PMID:21756345; 3 more
- elovl6: (Pharyngula:High-pec, RNA in situ); (Pharyngula:Prim-15, RNA in situ); 2 more
- emilin1a: (Hatching:Long-pec, RNA in situ) PMID:18095348; (Hatching:Long-pec, RNA in situ); 1 more
- eml2: (Hatching:Long-pec, RNA in situ); (Pharyngula:High-pec, RNA in situ)
- enc3: (Hatching:Long-pec, RNA in situ) PMID:23201577; (Hatching:Long-pec, RNA in situ); 2 more
- endouc: (Hatching:Long-pec, RNA in situ) PMID:28610924; (Pharyngula:Prim-25, RNA in situ) PMID:28610924
- eno2: (Larval:Protruding-mouth, RNA in situ) PMID:17897967; (Larval:Protruding-mouth, RNA in situ) PMID:19007858; 9 more
- eno3: (Pharyngula:High-pec, RNA in situ); (Hatching:Long-pec, RNA in situ)
- eomesa: (Pharyngula:Prim-15, RNA in situ); (Pharyngula:Prim-25, RNA in situ); 4 more
- epas1b: (Larval:Day 5, RNA in situ) PMID:16997637
- epb41l3b: (Pharyngula:High-pec, RNA in situ); (Hatching:Long-pec, RNA in situ)
- epb41l5: (Pharyngula:Prim-15, immunohistochemistry) PMID:18190700; (Hatching:Pec-fin, immunohistochemistry) PMID:18190700
- epha7: (Pharyngula:Prim-25, RNA in situ) PMID:8806819
- ephb2a: (Pharyngula:Prim-15, RNA in situ) PMID:19004855; (Hatching:Long-pec, RNA in situ) PMID:24759614
- ephb3a (eph receptor B3a): (Hatching:Long-pec, RNA in situ); (Pharyngula:High-pec, RNA in situ)
- ephb3b: (Larval:Day 5, RNA in situ); (Pharyngula:Prim-25, RNA in situ); 3 more
- eprs1: (Larval:Protruding-mouth, RNA in situ) PMID:34872004; (Larval:Day 4, RNA in situ) PMID:34872004; 1 more
- erbb4a: (Hatching:Long-pec, RNA in situ) PMID:30165106; (Larval:Day 4, RNA in situ) PMID:30165106
- esco2: (Hatching:Long-pec, RNA in situ) PMID:21637801; (Pharyngula:Prim-25, RNA in situ) PMID:21637801
- esrra: (Pharyngula:Prim-15, RNA in situ); (Larval:Protruding-mouth, RNA in situ); 1 more
- esrrb: (Larval:Protruding-mouth, RNA in situ)
- esrrd: (Adult, RT-PCR) PMID:29422031; (Pharyngula:High-pec, RNA in situ); 4 more
- esrrga: (Pharyngula:High-pec, RNA in situ); (Hatching:Long-pec, RNA in situ); 1 more
- etfa: (Hatching:Long-pec, RNA in situ); (Pharyngula:High-pec, RNA in situ)
- etv4: (Pharyngula:Prim-15, RNA in situ) PMID:18177854
- etv5a (ETS variant transcription factor 5a): (Pharyngula:Prim-25, RNA in situ); (Pharyngula:Prim-15, RNA in situ)
- etv5b: (Pharyngula:Prim-15, RNA in situ) PMID:18177854
- ewsr1b (EWS RNA-binding protein 1b): (Hatching:Long-pec, RNA in situ) PMID:30165106; (Larval:Day 4, RNA in situ) PMID:30165106; 1 more
- exoc6: (Pharyngula:High-pec, RNA in situ); (Hatching:Long-pec, RNA in situ)
- exorh: (Larval:Day 4, RNA in situ) PMID:16497800
- exosc4: (Pharyngula:High-pec, RNA in situ); (Pharyngula:Prim-25, RNA in situ); 2 more
- exosc8: (Pharyngula:High-pec, RNA in situ); (Pharyngula:Prim-25, RNA in situ); 2 more
- ext1c (exostoses (multiple) 1c): (Hatching:Long-pec, RNA in situ) PMID:15614771
- eys: (Juvenile:Days 45-89, immunohistochemistry) PMID:27737822
- ezh2: (Pharyngula:High-pec, RNA in situ); (Pharyngula:Prim-15, RNA in situ); 5 more
- ezra: (Hatching:Long-pec, RNA in situ) PMID:38563525
- ezrb: (Hatching:Long-pec, RNA in situ) PMID:38563525; (Hatching:Long-pec, RNA in situ); 1 more
- f13a1b: (Adult, RT-PCR) PMID:29721968
- fabp3: (Hatching:Long-pec, RNA in situ); (Hatching:Long-pec, RNA in situ) PMID:17480210; 4 more
- fabp4a: (Hatching:Long-pec, RNA in situ); (Pharyngula:Prim-25, RNA in situ); 2 more
- fabp4b (fatty acid binding protein 4b): (Pharyngula:Prim-15, RNA in situ); (Pharyngula:Prim-15, RNA in situ) PMID:19366995; 10 more
- fabp7a: (Hatching:Long-pec, RNA in situ); (Pharyngula:Prim-15, RNA in situ); 2 more
- fads2: (Pharyngula:Prim-25, RNA in situ); (Pharyngula:Prim-15, RNA in situ)
- fam107b: (Hatching:Long-pec, RNA in situ); (Larval:Day 5, RNA in situ); 1 more
- fam13a (family with sequence similarity 13 member A): (Pharyngula:High-pec, RNA in situ); (Hatching:Long-pec, RNA in situ)
- fam43a: (Hatching:Long-pec, RNA in situ); (Pharyngula:High-pec, RNA in situ)
- farsa: (Hatching:Long-pec, RNA in situ) PMID:34872004; (Larval:Day 4, RNA in situ) PMID:34872004; 1 more
- farsb: (Pharyngula:High-pec, RNA in situ); (Hatching:Long-pec, RNA in situ)
- fbl: (Pharyngula:Prim-15, RNA in situ); (Pharyngula:High-pec, RNA in situ); 2 more
- fbp2: (Pharyngula:High-pec, RNA in situ); (Hatching:Long-pec, RNA in situ)
- fbxo5: (Hatching:Long-pec, RNA in situ); (Pharyngula:Prim-15, RNA in situ); 2 more
- fbxw11a: (Larval:Day 4, RNA in situ) PMID:31402090
- fen1: (Pharyngula:Prim-15, RNA in situ); (Pharyngula:Prim-25, RNA in situ)
- fez1 (fasciculation and elongation protein zeta 1 (zygin I)): (Hatching:Long-pec, RNA in situ); (Pharyngula:High-pec, RNA in situ)
- fezf2: (Pharyngula:High-pec, RNA in situ); (Pharyngula:Prim-15, RNA in situ); 2 more
- fgf13a: (Larval:Protruding-mouth, RNA in situ) PMID:27593944
- fgf13b (fibroblast growth factor 13b): (Pharyngula:High-pec, RNA in situ); (Hatching:Long-pec, RNA in situ)
- fgf17: (Hatching:Long-pec, RNA in situ) PMID:19562753
- fgf18a: (Hatching:Long-pec, RNA in situ) PMID:19562753
- fgf18b: (Hatching:Long-pec, RNA in situ) PMID:19562753
- fgf19: (Hatching:Long-pec, RNA in situ) PMID:18089288; (Larval:Protruding-mouth, RNA in situ) PMID:18089288; 1 more
- fgf1a: (Pharyngula:High-pec, RNA in situ); (Hatching:Long-pec, RNA in situ); 1 more
- fgf24: (Pharyngula:Prim-25, RNA in situ); (Pharyngula:Prim-15, RNA in situ); 1 more
- fgf3: (Pharyngula:Prim-25, RNA in situ) PMID:17656375
- fgf8a: (Pharyngula:Prim-15, RNA in situ); (Pharyngula:Prim-25, RNA in situ); 5 more
- fgfr1a: (Pharyngula:High-pec, RNA in situ); (Hatching:Long-pec, RNA in situ)
- fgfr1b: (Pharyngula:Prim-25, RNA in situ) PMID:23850987
- fgfr3: (Larval:Days 21-29, RNA in situ) PMID:29630949
- fgfr4: (Pharyngula:Prim-15, RNA in situ) PMID:17000708
- fhl2a: (Pharyngula:High-pec, RNA in situ); (Hatching:Long-pec, RNA in situ)
- fhl2b: (Hatching:Long-pec, RNA in situ); (Pharyngula:High-pec, RNA in situ)
- fig4a: (Larval:Day 4, RNA in situ) PMID:30165106; (Hatching:Long-pec, RNA in situ) PMID:30165106; 1 more
- fis1: (Adult, RT-PCR) PMID:30208422; (Adult, RT-PCR) PMID:30846767
- fkbp16: (Hatching:Long-pec, RNA in situ); (Larval:Day 5, RNA in situ); 1 more
- fkbp1ab: (Hatching:Long-pec, RNA in situ); (Pharyngula:Prim-15, RNA in situ); 2 more
- fkbp3: (Hatching:Long-pec, RNA in situ); (Pharyngula:High-pec, RNA in situ)
- fkrp: (Pharyngula:Prim-15, RNA in situ) PMID:18632251
- flcn: (Hatching:Long-pec, RNA in situ) PMID:27391801
- flncb: (Hatching:Long-pec, RNA in situ); (Pharyngula:Prim-25, RNA in situ); 2 more
- flrt3: (Pharyngula:High-pec, RNA in situ); (Pharyngula:Prim-15, RNA in situ); 2 more
- fmnl2a: (Hatching:Long-pec, RNA in situ) PMID:23072729
- fosab: (Adult, RT-PCR) PMID:37293546
- foxd1: (Pharyngula:Prim-25, RNA in situ); (Pharyngula:Prim-15, RNA in situ); 2 more
- foxd7: (Larval:Day 4, RNA in situ) PMID:31917260; (Larval:Protruding-mouth, RNA in situ) PMID:31917260; 1 more
- foxg1b: (Larval:Day 5, RNA in situ) PMID:33068532; (Larval:Day 5, RNA in situ) PMID:19379839
- foxi1: (Hatching:Long-pec, RNA in situ); (Pharyngula:Prim-15, RNA in situ); 3 more
- foxi2: (Hatching:Long-pec, RNA in situ) PMID:23737474
- foxn4: (Larval:Days 7-13, RNA in situ) PMID:15464224; (Pharyngula:Prim-15, RNA in situ) PMID:15464224; 2 more
- foxo3a: (Larval:Protruding-mouth, RNA in situ) PMID:20674670
- foxo3b: (Larval:Protruding-mouth, RNA in situ) PMID:21915332; (Hatching:Long-pec, RNA in situ) PMID:21915332
- foxo4: (Larval:Day 4, RNA in situ) PMID:28154937; (Hatching:Long-pec, RNA in situ) PMID:28154937; 2 more
- foxo6a: (Hatching:Long-pec, RNA in situ) PMID:28154937; (Pharyngula:Prim-25, RNA in situ) PMID:28154937; 2 more
- foxo6b: (Hatching:Long-pec, RNA in situ) PMID:28154937; (Larval:Day 4, RNA in situ) PMID:28154937; 2 more
- foxp1b: (Pharyngula:Prim-25, RNA in situ) PMID:17876603; (Larval:Protruding-mouth, RNA in situ) PMID:17876603; 2 more
- foxp2 (forkhead box P2): (Hatching:Pec-fin, RNA in situ) PMID:16028276; (Larval:Protruding-mouth, RNA in situ) PMID:16028276
- foxq2: (Adult, RT-PCR) PMID:34613771
- fpgs (folylpolyglutamate synthase): (Pharyngula:Prim-15, RNA in situ); (Pharyngula:High-pec, RNA in situ); 2 more
- fryb (FRY microtubule binding protein b): (Hatching:Long-pec, RNA in situ); (Pharyngula:High-pec, RNA in situ)
- fscn1a: (Hatching:Long-pec, RNA in situ); (Pharyngula:Prim-25, RNA in situ); 2 more
- fscn2b (fascin actin-bundling protein 2, retinal b): (Hatching:Long-pec, RNA in situ); (Pharyngula:High-pec, RNA in situ); 1 more
- fsta: (Pharyngula:Prim-25, RNA in situ); (Pharyngula:Prim-15, RNA in situ) PMID:29593116; 3 more
- ftsj3: (Hatching:Long-pec, RNA in situ); (Pharyngula:High-pec, RNA in situ); 2 more
- fundc1: (Hatching:Long-pec, RNA in situ); (Pharyngula:High-pec, RNA in situ)
- fyna: (Hatching:Long-pec, RNA in situ); (Pharyngula:High-pec, RNA in situ)
- fzd6: (Hatching:Long-pec, RT-PCR) PMID:22981606
- fzd7a: (Hatching:Long-pec, RNA in situ); (Pharyngula:High-pec, RNA in situ); 2 more
- g2e3: (Pharyngula:High-pec, RNA in situ); (Pharyngula:Prim-25, RNA in situ); 2 more
- gabra4: (Larval:Day 5, RNA in situ)
- gabra6a (gamma-aminobutyric acid type A receptor subunit alpha6a): (Pharyngula:High-pec, RNA in situ); (Hatching:Long-pec, RNA in situ); 1 more
- gad1b (glutamate decarboxylase 1b): (Adult, cDNA clone) PMID:16379021; (Adult, RT-PCR) PMID:30765521
- gadd45aa: (Adult, RT-PCR) PMID:22262907; (Pharyngula:High-pec, RNA in situ); 1 more
- gadd45ab (growth arrest and DNA damage inducible alpha b): (Adult, RT-PCR) PMID:22262907; (Pharyngula:High-pec, RNA in situ); 1 more
- gadd45ba: (Pharyngula:High-pec, RNA in situ); (Hatching:Long-pec, RNA in situ); 1 more
- gadd45bb: (Adult, RT-PCR) PMID:22262907
- gadd45ga: (Hatching:Long-pec, RNA in situ); (Pharyngula:High-pec, RNA in situ); 1 more
- gadd45gb.1: (Hatching:Long-pec, RNA in situ); (Pharyngula:Prim-25, RNA in situ); 3 more
- galnt17: (Larval:Protruding-mouth, RNA in situ) PMID:25026003
- gap43: (Adult, RT-PCR) PMID:16205622; (Hatching:Long-pec, RNA in situ); 3 more
- gapdh: (Larval:Day 5, RT-PCR) PMID:39765914
- gars1: (Pharyngula:High-pec, RNA in situ); (Larval:Protruding-mouth, RNA in situ) PMID:34872004; 7 more
- gart: (Hatching:Long-pec, RNA in situ); (Pharyngula:High-pec, RNA in situ)
- gas2l3: (Pharyngula:High-pec, RNA in situ); (Hatching:Long-pec, RNA in situ); 2 more
- gata2a: (Pharyngula:Prim-15, RNA in situ); (Pharyngula:Prim-25, RNA in situ)
- gatd3: (Pharyngula:Prim-15, RNA in situ); (Larval:Day 5, RNA in situ); 1 more
- gatd3l: (Adult, RT-PCR) PMID:34813793
- gbx2: (Hatching:Long-pec, RNA in situ)
- gc2 (guanylyl cyclase 2): (Larval:Protruding-mouth, RNA in situ) PMID:19168097
- gdf11: (Larval:Day 4, RNA in situ) PMID:34113007; (Larval:Protruding-mouth, RNA in situ) PMID:34113007
- gdf6a: (Hatching:Long-pec, RNA in situ) PMID:23737474; (Hatching:Long-pec, RNA in situ) PMID:10415343; 3 more
- gfap: (Larval:Days 14-20, RT-PCR) PMID:41828649; (Adult, RT-PCR) PMID:41828649; 4 more
- ggctb: (Pharyngula:Prim-25, RNA in situ); (Pharyngula:Prim-15, RNA in situ)
- gins3 (GINS complex subunit 3): (Hatching:Long-pec, RNA in situ); (Pharyngula:Prim-15, RNA in situ); 2 more
- gipc2: (Pharyngula:High-pec, RNA in situ); (Pharyngula:Prim-15, RNA in situ); 2 more
- gja10a: (Adult, RT-PCR) PMID:18649188
- gja10b: (Adult, RNA in situ) PMID:14583621; (Adult, RT-PCR) PMID:30048782; 2 more
- gja1b: (Hatching:Long-pec, RNA in situ); (Pharyngula:High-pec, RNA in situ); 5 more
- gja2: (Adult, RT-PCR) PMID:18649188
- gja3: (Adult, RT-PCR) PMID:18649188
- gja5a: (Adult, RT-PCR) PMID:20466054
- gja8b: (Adult, RT-PCR) PMID:18649188
- gja9a: (Adult, RT-PCR) PMID:18649188; (Adult, western) PMID:18505575; 1 more
- gja9b: (Adult, RT-PCR) PMID:18649188
- gjb10: (Adult, RT-PCR) PMID:18649188
- gjb1a: (Adult, RT-PCR) PMID:18649188
- gjb8: (Adult, RT-PCR) PMID:18649188; (Adult, RT-PCR) PMID:20737512
- gjb9a: (Adult, RT-PCR) PMID:18649188
- gjc4b: (Pharyngula:High-pec, RNA in situ); (Pharyngula:Prim-25, RNA in situ); 2 more
- gjd2b: (Adult, RT-PCR) PMID:18649188
- gli1: (Adult, RT-PCR) PMID:38310983
- gli2a: (Pharyngula:Prim-15, RNA in situ); (Pharyngula:High-pec, RNA in situ); 3 more
- glo1: (Hatching:Long-pec, RNA in situ); (Pharyngula:High-pec, RNA in situ)
- glula: (Hatching:Long-pec, RNA in situ); (Larval:Day 5, RNA in situ); 4 more
- glulb: (Larval:Protruding-mouth, RNA in situ)
- gmnn: (Hatching:Long-pec, RNA in situ); (Pharyngula:High-pec, RNA in situ); 2 more
- gmps: (Pharyngula:High-pec, RNA in situ); (Pharyngula:Prim-15, RNA in situ); 2 more
- gnai2b: (Pharyngula:Prim-25, RNA in situ); (Pharyngula:High-pec, RNA in situ); 2 more
- gnao1a: (Hatching:Long-pec, RNA in situ); (Pharyngula:High-pec, RNA in situ); 1 more
- gnao1b: (Hatching:Long-pec, RNA in situ); (Larval:Day 5, RNA in situ); 4 more
- gnat1: (Larval:Protruding-mouth, RNA in situ) PMID:19210961; (Adult, cDNA clone) PMID:16379021; 8 more
- gnat2: (Hatching:Long-pec, RNA in situ) PMID:25806532; (Adult, cDNA clone) PMID:16379021; 4 more
- gnb1a: (Hatching:Long-pec, RNA in situ) PMID:25806532; (Larval:Day 5, RNA in situ); 4 more
- gnb1b: (Larval:Day 5, RNA in situ) PMID:25806532; (Adult, cDNA clone) PMID:16379021; 1 more
- gnb2: (Pharyngula:High-pec, RNA in situ); (Hatching:Long-pec, RNA in situ)
- gnb3a: (Larval:Protruding-mouth, RNA in situ) PMID:25806532; (Larval:Day 5, RNA in situ); 3 more
- gnb3b: (Pharyngula:High-pec, RNA in situ); (Hatching:Long-pec, RNA in situ); 5 more
- gnb5b: (Hatching:Long-pec, RNA in situ); (Larval:Day 5, RNA in situ); 1 more
- gne: (Larval:Protruding-mouth, RNA in situ) PMID:24488768; (Larval:Days 7-13, RNA in situ) PMID:24488768; 3 more
- gng13b: (Pharyngula:Prim-25, RNA in situ); (Pharyngula:Prim-15, RNA in situ)
- gng7: (Hatching:Long-pec, RNA in situ); (Pharyngula:Prim-15, RNA in situ); 2 more
- gngt1: (Larval:Protruding-mouth, RNA in situ) PMID:17306630; (Hatching:Long-pec, RNA in situ) PMID:25806532; 3 more
- gngt2a: (Adult, RNA in situ) PMID:25806532; (Larval:Day 5, RNA in situ); 2 more
- gngt2b: (Adult, RNA in situ) PMID:25806532; (Hatching:Long-pec, RNA in situ) PMID:25806532; 1 more
- gon4lb: (Larval:Protruding-mouth, RNA in situ) PMID:32848183; (Hatching:Long-pec, RNA in situ) PMID:32848183
- got1: (Adult, cDNA clone) PMID:16379021
- got2b: (Pharyngula:High-pec, RNA in situ); (Hatching:Long-pec, RNA in situ)
- gpia: (Pharyngula:High-pec, RNA in situ); (Adult, RT-PCR) PMID:16205622; 3 more
- gpm6ab: (Larval:Day 5, RNA in situ); (Pharyngula:Prim-15, RNA in situ); 3 more
- gpr143: (Pharyngula:Prim-25, RNA in situ); (Pharyngula:Prim-15, RNA in situ); 2 more
- gpr158a: (Larval:Day 5, RNA in situ)
- gpr22a: (Pharyngula:High-pec, RNA in situ); (Hatching:Long-pec, RNA in situ)
- gpr85: (Hatching:Long-pec, RNA in situ); (Pharyngula:High-pec, RNA in situ)
- gpt2: (Pharyngula:High-pec, RNA in situ); (Hatching:Long-pec, RNA in situ)
- gpx1a: (Hatching:Long-pec, RNA in situ); (Adult, RT-PCR) PMID:34445569; 1 more
- gpx4b: (Pharyngula:High-pec, RNA in situ); (Hatching:Long-pec, RNA in situ)
- grapa: (Hatching:Long-pec, RNA in situ); (Pharyngula:High-pec, RNA in situ)
- gria4b (glutamate ionotropic receptor AMPA type subunit 4b): (Hatching:Long-pec, RNA in situ) PMID:18224707; (Larval:Day 5, RNA in situ)
- grin1a: (Hatching:Long-pec, RNA in situ) PMID:16123982; (Larval:Protruding-mouth, RNA in situ) PMID:32245827
- grin1b: (Larval:Protruding-mouth, RNA in situ) PMID:32245827
- grin2aa: (Larval:Day 5, RNA in situ) PMID:40664506; (Hatching:Long-pec, RNA in situ) PMID:16123982
- grin2ab: (Larval:Day 5, RNA in situ) PMID:40664506; (Larval:Day 5, RNA in situ); 4 more
- grin2da: (Hatching:Long-pec, RNA in situ) PMID:16123982
- grk1a: (Adult, RT-PCR) PMID:41828649; (Adult, RT-PCR) PMID:36682603; 1 more
- grm6b: (Hatching:Long-pec, RNA in situ); (Pharyngula:High-pec, RNA in situ)
- grna: (Larval:Protruding-mouth, RNA in situ) PMID:22497888; (Larval:Days 7-13, RNA in situ) PMID:22497888
- grwd1 (glutamate rich WD repeat containing 1): (Pharyngula:Prim-15, RNA in situ); (Pharyngula:High-pec, RNA in situ); 2 more
- gsna: (Hatching:Long-pec, RNA in situ); (Pharyngula:Prim-15, RNA in situ); 2 more
- gspt1 (G1 to S phase transition 1): (Pharyngula:Prim-25, RNA in situ); (Pharyngula:Prim-15, RNA in situ)
- gstm.1: (Hatching:Long-pec, RNA in situ); (Pharyngula:High-pec, RNA in situ); 2 more
- gstt1a: (Pharyngula:Prim-15, RNA in situ); (Pharyngula:Prim-25, RNA in situ); 2 more
- guca1aa: (Adult, RNA in situ) PMID:11860507
- guca1ab.1: (Adult, RNA in situ) PMID:15486694
- guca1b: (Adult, RNA in situ) PMID:11860507
- guca1c: (Adult, western) PMID:22212098; (Adult, RNA in situ) PMID:11860507; 1 more
- guca1d: (Adult, RNA in situ) PMID:15486694
- guca1g: (Adult, RT-PCR) PMID:15486694
- gucy2d: (Larval:Days 7-13, RT-PCR) PMID:28378769; (Adult, western) PMID:23940527; 2 more
- gucy2f: (Larval:Protruding-mouth, RNA in situ) PMID:22378290; (Larval:Protruding-mouth, RNA in situ) PMID:19168097
- guk1b: (Hatching:Long-pec, RNA in situ) PMID:21756345; (Pharyngula:High-pec, RNA in situ); 2 more
- hars: (Hatching:Long-pec, RNA in situ) PMID:31134197; (Pharyngula:Prim-25, RNA in situ) PMID:31134197; 1 more
- hat1: (Pharyngula:High-pec, RNA in situ); (Hatching:Long-pec, RNA in situ)
- hbegfa (heparin binding EGF like growth factor a): (Adult, RT-PCR) PMID:22340497
- hccsb: (Hatching:Long-pec, RNA in situ); (Pharyngula:High-pec, RNA in situ)
- hcn2b: (Larval:Days 7-13, RNA in situ) PMID:40962048; (Larval:Protruding-mouth, RNA in situ) PMID:40962048
- hdac1: (Larval:Protruding-mouth, RNA in situ) PMID:15944187; (Hatching:Long-pec, RNA in situ) PMID:15944187; 1 more
- hdac4: (Pharyngula:High-pec, RNA in situ); (Pharyngula:Prim-25, RNA in situ); 2 more
- hdlbpa: (Pharyngula:Prim-15, RNA in situ); (Pharyngula:Prim-25, RNA in situ)
- hells: (Pharyngula:High-pec, RNA in situ); (Hatching:Long-pec, RNA in situ); 2 more
- her12: (Hatching:Long-pec, RNA in situ); (Pharyngula:High-pec, RNA in situ); 2 more
- her15.1: (Pharyngula:Prim-25, RNA in situ); (Larval:Protruding-mouth, RNA in situ) PMID:21688347; 2 more
- her15.2: (Hatching:Long-pec, RNA in situ) PMID:25999792
- her4.1: (Hatching:Long-pec, RNA in situ) PMID:28359144; (Hatching:Long-pec, RT-PCR) PMID:22981606; 3 more
- her4.2 (hairy-related 4, tandem duplicate 2): (Pharyngula:Prim-25, RNA in situ); (Hatching:Long-pec, RNA in situ); 3 more
- her4.5: (Pharyngula:Prim-25, RNA in situ); (Hatching:Long-pec, RNA in situ); 2 more
- hes1: (Larval:Day 4, RNA in situ) PMID:15680358; (Larval:Protruding-mouth, RNA in situ) PMID:22442707; 1 more
- hes4: (Hatching:Long-pec, RNA in situ) PMID:32647335; (Pharyngula:Prim-25, RNA in situ) PMID:32647335
- hes6: (Hatching:Long-pec, RNA in situ); (Pharyngula:Prim-15, RNA in situ); 3 more
- hey1 (hes related family bHLH transcription factor with YRPW motif 1): (Pharyngula:Prim-15, RNA in situ); (Hatching:Long-pec, RNA in situ); 3 more
- hgd (homogentisate 1,2-dioxygenase): (Larval:Day 5, RNA in situ)
- hif1ab: (Larval:Protruding-mouth, RNA in situ) PMID:16997637; (Larval:Day 6, RNA in situ) PMID:16997637
- hjurp: (Pharyngula:Prim-25, RNA in situ); (Pharyngula:High-pec, RNA in situ); 2 more
- hk2: (Larval:Day 5, RT-PCR) PMID:39765914; (Larval:Day 4, RNA in situ) PMID:29913146
- hm13: (Pharyngula:Prim-25, RNA in situ); (Hatching:Long-pec, RNA in situ); 2 more
- hmga1a: (Adult, RT-PCR) PMID:35672150
- hmgb1a: (Larval:Protruding-mouth, RNA in situ)
- hmgb1b: (Larval:Protruding-mouth, RNA in situ)
- hmgcs1: (Pharyngula:High-pec, RNA in situ); (Pharyngula:Prim-15, RNA in situ); 3 more
- hmox1a: (Adult, RT-PCR) PMID:34445569
- hmx1: (Hatching:Long-pec, RNA in situ) PMID:23737474; (Pharyngula:Prim-15, RNA in situ) PMID:23068565
- hnrnpa1b: (Larval:Protruding-mouth, RNA in situ) PMID:30165106; (Hatching:Long-pec, RNA in situ) PMID:30165106; 1 more
- hnrnpaba: (Larval:Protruding-mouth, RNA in situ); (Larval:Day 5, RNA in situ); 1 more
- homer1b: (Hatching:Long-pec, RNA in situ); (Pharyngula:High-pec, RNA in situ)
- homeza: (Pharyngula:Prim-25, RNA in situ); (Pharyngula:Prim-15, RNA in situ); 2 more
- hoxa11a: (Hatching:Long-pec, RNA in situ); (Pharyngula:High-pec, RNA in situ)
- hoxd9a: (Hatching:Long-pec, RNA in situ); (Pharyngula:High-pec, RNA in situ)
- hpca: (Pharyngula:High-pec, RNA in situ); (Hatching:Long-pec, RNA in situ)
- hprt1l: (Pharyngula:High-pec, RNA in situ); (Hatching:Long-pec, RNA in situ); 1 more
- hps1: (Pharyngula:High-pec, RNA in situ); (Pharyngula:Prim-15, RNA in situ); 2 more
- hs6st1a: (Pharyngula:Prim-25, RNA in situ) PMID:17075883
- hs6st1b: (Hatching:Long-pec, RNA in situ) PMID:17075883; (Pharyngula:Prim-25, RNA in situ) PMID:17075883
- hsd11b2: (Pharyngula:High-pec, RNA in situ); (Hatching:Long-pec, RNA in situ)
- hsf1: (Hatching:Long-pec, immunohistochemistry) PMID:24355176; (Pharyngula:Prim-25, immunohistochemistry) PMID:24355176
- hspa5: (Hatching:Long-pec, RNA in situ); (Adult, RT-PCR) PMID:34445569; 1 more
- hspa8: (Larval:Protruding-mouth, RNA in situ)
- hspa9: (Pharyngula:Prim-15, RNA in situ); (Pharyngula:Prim-25, RNA in situ); 2 more
- hspd1: (Hatching:Long-pec, RNA in situ); (Pharyngula:High-pec, RNA in situ); 3 more
- hspe1: (Pharyngula:Prim-25, RNA in situ); (Hatching:Long-pec, RNA in situ); 2 more
- htr1ab: (Hatching:Long-pec, RNA in situ) PMID:27703173; (Pharyngula:Prim-25, RNA in situ) PMID:27703173
- htr1b: (Hatching:Long-pec, RNA in situ) PMID:27703173; (Pharyngula:Prim-25, RNA in situ) PMID:27703173
- iars1: (Larval:Protruding-mouth, RNA in situ) PMID:34872004; (Larval:Day 4, RNA in situ) PMID:34872004; 1 more
- id2a: (Pharyngula:Prim-15, RNA in situ); (Hatching:Long-pec, RNA in situ); 2 more
- id2b: (Hatching:Long-pec, RNA in situ) PMID:20943708; (Hatching:Long-pec, RNA in situ); 2 more
- id3: (Pharyngula:High-pec, RNA in situ); (Hatching:Long-pec, RNA in situ)
- id4: (Hatching:Long-pec, RNA in situ); (Pharyngula:High-pec, RNA in situ)
- ids: (Hatching:Long-pec, RNA in situ) PMID:19761845
- ier5l: (Pharyngula:High-pec, RNA in situ); (Hatching:Long-pec, RNA in situ)
- ift20: (Adult, western) PMID:18304522
- ift27: (Adult, RT-PCR) PMID:38310983
- ift57: (Adult, western) PMID:18304522
- ift88: (Adult, western) PMID:18304522
- igdcc4: (Hatching:Long-pec, RNA in situ); (Pharyngula:High-pec, RNA in situ); 2 more
- igf2r: (Pharyngula:Prim-25, RNA in situ) PMID:16411117; (Hatching:Long-pec, RNA in situ) PMID:16411117; 1 more
- igfbp1a: (Pharyngula:Prim-25, RNA in situ); (Pharyngula:Prim-15, RNA in situ)
- igsf21a: (Hatching:Long-pec, RNA in situ); (Hatching:Pec-fin, immunohistochemistry) PMID:25490391; 2 more
- igsf21b: (Pharyngula:High-pec, RNA in situ); (Larval:Day 5, RNA in situ); 1 more
